GO term: steroid 21-monooxygenase activity
Species: Xenopus tropicalis
Database: Gene Ontology annotations
Description: Catalysis of the reaction: A C(21) steroid + [reduced NADPH--hemoprotein reductase] + O2 = a 21-hydroxy-C(21)-steroid + [oxidized NADPH--hemoprotein reductase] + H2O.
Identifier: GO:0004509
Synonyms: steroid 21-hydroxylase activity
Parent terms: is a steroid hydroxylase activity; is a oxidoreductase activity, acting on paired donors, with incorporation or reduction of molecular oxygen, reduced flavin or flavoprotein as one donor, and incorporation of one atom of oxygen
Aspect: molecular function
Evidence codes: IEA electronic annotation

Genes annotated directly (1):
- cyp21a2 (cytochrome P450 family 21 subfamily A member 2, gene 1): enables, IEA
